Borcs7
Mus musculus, miEAA, miRTarBase mature

microRNAs (11):
mmu-miR-129-5p mmu-miR-149-5p mmu-miR-185-5p mmu-miR-3064-5p mmu-miR-3085-3p mmu-miR-3087-3p mmu-miR-3112-5p mmu-miR-3470b mmu-miR-3473a mmu-miR-376c-3p mmu-miR-882
